Organism: Homo sapiens
Source: Harmonizome dataset GO Biological Process Annotations 2025
Set type: biological process
Association: gene-biological process associations from curated gene annotations
Measurement: association by literature curation

Genes (93):
ADGRV1, ALDH7A1, ANKRD24, ATP2B4, ATP6V0A4, ATP6V1B1, BIRC5, CABP2, CACNA1D, CCDC50, CDC14A, CDH23, CEACAM16, CEMIP, CHRNB2, CLIC5, CLRN1, CLRN2, COL11A1, COL11A2, COL1A1, COL2A1, COL4A3, CRYM, DCDC2,
EML2, EPS8L2, ESPNL, EYA1, GRAP, GRM7, GRXCR1, GRXCR2, GSDME, HOMER2, HOXA1, KCNE1, KCNQ1, LHFPL3, LHFPL5, LOXHD1, LRP2, MARVELD2, MYH14, MYO1A, MYO3A, MYO3B, MYO7A, MYO7B, NDUFB9,
NIPBL, OTOR, OTOS, P2RX2, P2RX4, PAX3, PCDH15, PDZD7, PIEZO2, PJVK, POU3F4, RIPOR2, RORA, SERPINB6, SLC26A4, SLC26A5, SLC52A3, SNAI2, SOD1, SPNS2, SPTBN4, STX4, TBL1X, TBX1, TFAP2A,
TIMM10, TIMM13, TIMM8B, TIMM9, TMC7, TMEM63B, TMIE, TOMT, TPRN, TSPEAR, USH1C, USH1G, USH2A, USP53, WDR1, WFS1, WHRN, ZNF354A

Gene set: sensory perception of mechanical stimulus
The series of events required for an organism to receive a sensory mechanical stimulus, convert it to a molecular signal, and recognize and characterize the signal. This is a neurological process. (Gene Ontology, GO_0050954)
Link: http://amigo.geneontology.org/amigo/term/GO:0050954
